Organism: Homo sapiens
Source: MSigDB 2026.2.Hs, GO biological process

Members (120):
ADRA2B, ADRA2C, ALK, APP, ARHGEF2, ASCL1, ATOH1, B2M, BCL11A, BEND6, BIN1, BMP2, BMP7, BRINP1, BRINP2, BRINP3, CALR, CASZ1, CDK5R1, CDK5RAP1, CDK5RAP2, CDK5RAP3, CNTN4, CPNE1, CXCL12,
DISP3, DIXDC1, DKK1, DLL1, DLX1, DLX2, DMD, DTX1, ECT2, EDNRB, EIF2AK4, EPO, ESRP1, FGF20, FGFR1, FOXO3, GATA2, GDF11, GDF5, GDPD5, GSK3B, HES1, HES5, HEY1, HEYL,
HOXD3, ID2, IMPACT, KCTD11, LRRK2, LTK, MAG, MAP1B, MAP3K13, MED1, MEF2C, METTL14, MICOS10-NBL1, MIR137, MIR146A, MIR511, MMD, MMD2, MOSMO, NBL1, NCOA1, NEUROD1, NEUROD2, NEUROG1, NEUROG3,
NGF, NKX2-5, NLGN1, NOTCH1, NRCAM, NREP, PCP4, POU4F2, PROX1, PTBP1, RAB37, RAP1GAP, RARA, RELN, REST, RHOA, RMP64, ROCK1, S100B, SFRP1, SFRP2, SH3GL3, SHH, SHOC2, SIN3A,
SIX1, SIX3, SLC6A4, SOX11, SOX2, SOX3, SOX9, TCF3, TCF4, TIAM1, TRIM32, TRPC5, TUNAR, VWC2, WDR62, WNT3A, YWHAG, YWHAH, ZC4H2, ZEB1

Set: GOBP_REGULATION_OF_NEURON_DIFFERENTIATION
regulation of neuron differentiation
Exact source: GO:0045664
